zeaxanthin biosynthetic process
Bos taurus, Gene Ontology annotations

The chemical reactions and pathways resulting in the formation of zeaxanthin.

Identifier: GO:1901827
Synonyms: zeaxanthin anabolism; zeaxanthin biosynthesis; zeaxanthin formation; zeaxanthin synthesis
Parent terms: is a xanthophyll biosynthetic process
Aspect: biological process
Evidence codes: IBA biological aspect of ancestor; IEA electronic annotation; ISS sequence or structural similarity

Genes annotated directly (1):
- RPE65 (retinoid isomerohydrolase RPE65): involved in, ISS; IBA; IEA
